Acute Kidney Injury (part 3 of 3)
Homo sapiens, Harmonizome dataset CTD Gene-Disease Associations

Sudden loss of renal function, as manifested by decreased urine production, and a rise in serum creatinine or blood urea nitrogen concentration (azotemia). (Human Phenotype Ontology, HP_0001919)

Link: http://ctdbase.org/detail.go?type=disease&acc=MESH:D058186
Set type: disease
Association: gene-disease associations by manual literature curation
Measurement: association by literature curation

Genes, continued:
AKAP8, ARID4A, RNMT, ORC6, C2CD2, KRT14, NNT, SCARB2, SRSF5, SLCO4A1, TRAPPC6B, ALG3, PWP1, KDM2A, WBP2, IRGM, TMEM68, DHX16, CNOT12, ZFAND2B, TMEM108, DCAF12L1, ESAM, JPH2, TSN,
PPP4R4, UGGT1, PALS1, RNF2, HBS1L, CFAP20, SIX4, CYP26C1, CPNE5, GTF2E2, RHNO1, CHRNB2, CDC42EP3, RIN2, PKIB, RPS24, PSMA3, IER5L, NUP88, SPINT2, PITX2, SCN8A, KDM5B, SFTPD, SFXN2,
MLEC, CDC45, PDLIM5, DCBLD2, FUCA1, AKAP13, RHOBTB3, NNAT, GPX7, CLEC10A, GIPC2, CAVIN1, CDK11B, NLRP6, LGI3, SLC35A5, HLA-B, CRISPLD2, LASP1, IFNGR2, APLP2, PAPSS2, ZMAT3, DCC, SLC6A20,
PLCL1, TRAK1, HOXD1, NODAL, CLIC3, FNDC5, PREPL, KCNJ12, TERF2, VRK1, MOV10, PLEK, KBTBD11, POLR2F, PTS, FMO4, DUSP7, COBLL1, NDE1, SSB, PDZRN3, PEG10, TRRAP, UCHL3, PDE8A,
FEM1C, CENPW, CHD1L, NMB, ANKRD17, UBE2V2, PHKG2, CYP2U1, NME6, GRHL1, SCARA3, RHOBTB2, RPL14, RANBP2, RGS20, ABCB10, TAP2, CTSE, PRPH, F11, SLIT3, VEGFB, CENPM, H2BC5, LBR,
NEU1, ACVR1C, CXXC5, TOR3A, LAMA4, TFF2, OPTN, RFC5, FBN2, HEY1, TACC3, KCNK10, MTA2, ART5, KRR1, CRCP, NLE1, ABCB7, ZNF148, PACC1, MIR183, KDM7A, SUN2, SYTL4, NUDT21,
PSTPIP1, DHX33, GORASP2, ETV3, PRDM16, SLC44A3, STX5, GLRA3, HAUS8, COA7, ECEL1, AGMAT, FGD6, SLC5A9, KHDRBS3, SNX27, CBLN1, HS2ST1, LMTK1, TSTD1, PUS10, TSPAN13, MND1, ZC3H12A, P2RX5,
HCLS1, OAZ2, GAB2, GRIK1, CSTF2, PLAAT4, EBI3, CDKAL1, EXOC6, FAM110B, SURF1, GDE1, VAMP4, KMT2C, ASB13, COL16A1, NOD1, TTC39A, RCBTB2, PRICKLE2, RPS18, MIR200B, LYSMD2, CUL5, PSME2,
SMC6, DOK4, GPCPD1, SDCBP2, SPCS2, EFNB3, KRT7, MRE11, CCT5, KCNQ1, PRKAR2A, PLA2G5, SERPINB8, CRABP1, FANCC, SERINC2, PDE2A, KRT13, XPO1, CENPI, ASGR1, VAMP2, PRICKLE1, SMPDL3A, PRKCQ,
SLC2A9, ALDH1A3, MAFG, PYGO2, OAZ3, MIR107, DYDC2, TTLL10, NR2E1, OXNAD1, PSD4, ELMOD2, FAM161A, IKZF4, MIR205, HAUS6, GPIHBP1, CRISP1, ROBO3, CWF19L1, HYOU1, LXN, CCK, PGR, NUP153,
F12, CKLF, GABRD, HMGN2, SEMA5A, TM4SF4, GNL3, NEXN, FGF23, GOLGA4, COX7B, POLR2A, BBX, C6, DAP3, DECR2, BZW1, CNR2, ELAC2, SLC66A3, UBA5, PHF20, NACA, MXRA8, MIR15B,
WAPL, MRPL18, DIS3, LYL1, RABAC1, DRD3, XIST, ESYT1, MAMDC2, DKK4, RSL1D1, ATP6V0A1, NGB, FBXL3, DHRS7B, LIMS1, H3C8, MOXD1, CELSR1, FOXO4, OSTF1, CCNI, NCKAP1, EIF3M, EIF3E,
SLC19A3, PGM2, GIT2, CYP4A22, ACY3, PLEKHM1, STX8, NKTR, TASOR, MTA1, MTAP, GMFG, ECHDC1, GYPA, SNAP29, PPP4R3B, AQR, HCCS, KATNAL1, TRPC3, UTP15, MIR146B, NUAK1, CYB5R2, IFI27L1,
WSCD1, MBD4, CERT1, KCNAB2, COG6, CCR9, POLD3, LAP3, DDX18, LAMTOR2, STAC3, EMILIN2, USP48, HIP1R, DUSP9, GLP1R, HPS5, BET1L, CHRNA7, SIRPA, CDH13, PAK1, RPL13, TDG, ACTN4,
VSNL1, SCN1B, PDPN, EGR4, PSMA7, TARDBP, PFN1, FXYD3, FGF8, CENPU, LGALS2, TAF1D, MOGAT1, TEF, RBMS1, VHL, EGLN1, SLC39A4, PSME1, GCNT1, ADRA2B, SLN, MIR22HG, GFM1, MAT1A,
MPZL2, GNG2, KPNA1, PCF11, KCNJ16, KCNJ15, CDC42SE1, CCNO, TTF2, NPEPPS, CTDSPL, MSRB1, STRBP, MPP7, NRXN3, ASGR2, LPGAT1, SLC35B1, LONRF3, WLS, CLEC11A, TNK2, BACE2, TINAGL1, DYRK1A,
TRIAP1, COL4A5, ATP9A, PITPNM1, PDE9A, STXBP6, PLCB3, RNF103, GPHN, GCA, JADE1, ACER2, LAT, WNT6, NKIRAS1, GTF2H3, HAND2, SYNGR2, CHST14, MAD2L2, NSD3, MRPS16, TMEM204, RHOT2, NEK7,
ONECUT2, TMEM150A, VAPA, ANKRD13C, ACSM5, PPDPF, TICAM2, ZC2HC1A, COPB1, XPOT, TET1, OGFOD1, BLOC1S2, SENP7, ZBTB24, CHML, MYCT1, MED16, REPS1, OSBPL7, PPP1R18, CCSER2, ZBTB2, SLC22A15, PKNOX2,
U2AF2, POLR2E, FAU, MTMR11, SMC5, TINAG, MRTFB, USP4, CPEB2, DHX9, HILPDA, CPQ, TYRO3, PLXNA2, NDUFA7, CCT7, RNPEP, CDCA5, SOX2, EIF2AK2, LAMA3, CTSG, KRT2, NUFIP2, TMEM150C,
CASP5, VIPAS39, CRTC3, SNORD22, TMEM231, HCN1, TYW3, EEF1AKMT1, COPS6, KCTD11, NFU1, VPS11, PIGY, DOT1L, TMEM9B, PTPRT, TRIM42, CDSN, DENND10, ODAM, ZFAND6, SARAF, ADSS2, TLE5, NUDC,
THYN1, SMAD9, ADNP, SMYD3, RPRM, FZD6, SP100, PARG, SLC51A, ATP6V1C1, ERAP1, ZFR, SGCB, RTP4, CPLX1, CEP57, LARP6, RUVBL2, UBE2K, PEX19, SEC23A, EHD2, PTPRA, SLC25A15, MAX,
APOBEC1, DVL1, PPM1G, TAPBP, ELOVL7, ALPI, FUS, AK1, GNAQ, SRSF2, EMB, RAD54L, TSLP, UBE2D2, EXOSC2, ANXA7, GALE, IL2RG, SLC26A2, AJUBA, LTC4S, ACOT7, CDC7, ESCO2, CHRM1,
HTR2A, SLC36A1, WNT3, LRRN1, UBAC1, COPS5, RPS28, URI1, ICAM3, UTP3, GABPB2, NIFK, FUT1, NLRP12, TAF5L, FILIP1, TWIST2, RASIP1, AGFG2, SLC35B2, DLL4, DNTTIP2, HECTD2, SNX1, NPY5R,
KLRK1, SERPINA12, CLTRN, FMNL2, AKAP7, ACOT8, PTPRB, ANKHD1, CCNT1, SART3, CASP14, BRMS1, CLDN14, POLD1, NCOA4, RPA1, NTRK3, F11R, ART3, HLA-DQB1, UBE2J1, HAGH, PCSK2, ADIPOR1, PTGES2,
MFHAS1, HIF3A, NDC1, SAR1A, POLH, GALNT7, DGKA, LGALS4, NOVA1, RHPN2, NAA15, IRAK3, SEPTIN4, AGTRAP, EIF2AK4, P2RY6, GASK1B, GTF3C2, MPRIP, TBL1X, PTP4A3, ACP2, IL9, SYT12, COL13A1,
HR, PHF11, CCNA1, TPSAB1, ZNF274, KLK7, ZNF622, LETM2, ACBD7, HS3ST5, ZBED1, POGLUT3, MARVELD3, B3GALT2, SPINK4, NVL, ARHGDIG, SERTAD3, CTU2, EID2, CNOT8, PIWIL2, VPS72, SLC18B1, TRIM31,
RIF1, ADARB1, SYN1, LAMP1, ARRB1, KLKB1, RPS6KA2, H4C16, ALS2, HES6, CD48, KDM1A, SLA, CTRB1, KCNN4, HNRNPD, FXN, PRSS8, PALMD, EXOSC4, TBXAS1, GPRC5C, NFE2, GPRC5B, FARS2,
FGF5, SURF4, CLCN5, JCHAIN, B3GNT2, WSB2, PLEKHB1, PDLIM4, GPR155, NECTIN2, HAAO, FNTA, FAR1, SMARCA5, SH2B3, RPS4X, HTRA3, TFAP4, KYAT3, KIFC2, SERPINA4, MUC13, ITSN2, HSPA14, SLC25A51,
ARFGEF1, TRIM23, TWF2, PUM1, COL22A1, RHOG, PRPF18, RASSF7, KLHL28, RDH12, MDFIC, COL8A2, DCUN1D1, RCHY1, RHOF, HINT3, CAPN10, HOXC6, SIN3A, HCN2, UACA, AMY2A, CNOT7, CLDN15, ADAM11,
MPHOSPH9, RASA2, LAPTM4B, BRD7, IGSF11, PUS7, IFT57, MAP4K5, ADAT2, ABHD14A, SAP30L, PPIL1, SIK2, PTPRH, TTC7B, MYO5C, VMP1, HNRNPA3, SLC6A13, ATP5PD, ERCC6L, GLRA1, RPN2, CDCA2, PDZK1,
SLC38A1, CLYBL, CD58, SEL1L, ARIH1, CMTM5, PIP4P1, AP1S2, FSTL4, FGF13, EPN2, UQCRH, MMP15, WNT5B, CD3G, PRPS2, ARRDC4, ARHGEF10L, KCNJ1, NEAT1, PEMT, MUTYH, COX7A2, PDE1A, MOCOS,
AIMP1, AP1G1, TBXA2R, LAMP3, RARRES1, PNOC, RPL27A, AKAP9, P2RY1, ANLN, RPS7, B3GAT1, NUP107, WDR19, SLC25A32, MOG, TCAP, GTF2H2, CPXM1, RABGEF1, KCMF1, FAHD1, CERK, NOP53, SYNM,
PLSCR2, MYF5, LLGL2, RNF19A, TRIP6, CEP70, WNK4, MICB, MICA, PLA2G15, ANKRD44, REM2, ITGB1BP1, ACOT12, NRDC, MCOLN1, HYCC2, MIR20B, PPP2R3A, SUSD3, FMN2, MYEF2, EFNA4, HECTD1, PEX16,
LMO1, UMOD, TXNDC9, MNT, CUTC, PKDCC, ATP6V1H, SRPX2, PTOV1, SULT4A1, COX6B2, NUBPL, FCER2, PTP4A2, HEMK1, EID1, GABARAPL2, METTL1, METTL3, FASTKD2, CSGALNACT1, IKBIP, BCAN, KCNQ4, SLC7A10,
CAPSL, MNDA, CASTOR1, CPVL, MTIF2, CHID1, TM2D2, SREK1IP1, KCNK15, ZNF394, SGCE, POFUT4, MRO, PMEL, SLC5A12, MUSK, HP1BP3, MFF, EGFL6, PARP3, RASL10A, PDE6A, CRTC2, MDP1, CPNE7,
TMIE, CLIP3, SH3TC1, RANBP6, THOC3, PPP1R16A, TOX4, ASB3, PTPN1, PRKG1, PLAGL1, ZFHX3, TRAIP, FERMT2, CRKL, PTPN22, RAD51B, MALT1, CYP46A1, CTNND2, CKAP2L, CORO2A, NPTX1, TACC2, CRIM1,
SP7, TNFSF13, EHBP1, SACK1D, PTPRR, RBBP7, OAS2, DEDD2, LAMA1, SEC61A1, UNC5B, LGMN, RASGRP1, RPS27, HNRNPU, HDAC5, FUT8, ENG, DNM1L, MYB, RARG, ADAM15, PPP1R13B, KLHDC3, RAPGEF5,
PGPEP1, MOS, CAB39, BCL2L10, USP10, SMIM14, ZFPM2, STAB2, PRKG2, LIMS2, LONP2, EIF3I, RAB28, ORMDL3, POLE4, LHX1, EXOC4, EPHB6, GOLIM4, DR1, TBC1D8B, FERMT1, SPP2, UBE2M, SEC13,
FBXO3, MED17, VEZF1, CRMP1, SYNJ2BP, TNNT2, SUZ12, PRMT5, ARHGEF1, SMPDL3B, SLC25A16, CEMIP2, ANKRD28, STK25, STK24, PCSK1N, UBE2E2, SUGT1, AVPR1B, USP5, NOTCH3, RAP1A, GREM1, NRXN1, MPG,
RAB14, ZEB2, PRKCG, RAB5A, APBB2, NIPBL, TMED5, KPNA4, CALML4, PPFIBP1, GALNT10, PMS2, UPF3B, NPTX2, TBC1D4, FOXJ1, SMURF2, SFXN4, TPBG, COQ10B, RBM12, DNM2, GPATCH4, CREBRF, CLOCK,
CYP4F2, HAT1, VTI1B, TBCA, ACKR1, CDC14A, GNG10, GIMAP5, CCDC116, MEP1A, PKNOX1, RNF183, PDS5A, LY6G6C, USP6NL, TBC1D10A, FBXO33, MRPL46, MRPS23, ZNF385B, TBCB, REEP2, EIF3J, PSMD9, MED9,
XPNPEP3, PCGF1, YLPM1, PJA1, TRPC2, DHX57, ARPC1A, MED24, HABP4, DNAJC8, ZDHHC18, ATP13A3, RAB11FIP4, ORC3, PM20D2, MAGI3, RANGRF, POLG, ALOX12, VEGFD, TBL1XR1, GZMB, CA9, TACR1, MAGEA6,
LRP4, XRRA1, RAP1GAP, RGS19, GRK2, BAIAP2, CDCA7L, EXOSC8, PIK3R5, EFEMP2, VIPR1, CLEC2D, NDUFB2, EPHB2, CHRNB1, NF2, IFI44L, ZDHHC2, FILIP1L, ATXN7L3, SCG5, CNTN1, PDCD6IP, RPS5, TTI1,
MADCAM1, CPLANE2, VPS13D, BEX4, EPB41L3, KIDINS220, WNT1, CDC42EP1, RAPGEF6, CHIC2, NAA50, RICTOR, VARS2, DNAJC15, SLC6A11, EMX2, NRM, DGCR8, RAP1B, SMYD2, ELANE, AMFR, IMPDH1, SEMA7A, PIK3C2B,
TNFRSF10D, SLC38A10, GNB4, CLN3, CCDC90B, ECPAS, TECTA, EPHB4, MTHFD2L, CAND1, CLCN7, MRPL23, SESTD1, MMP23B, SPEG, QTMAN, PIGP, SHISA5, CORO1B, SNX6, DCUN1D2, ZBTB44, LYST, TXNDC5, PRMT3,
SCN2B, ZNF507, CD2, IL4I1, CLNS1A, TLE2, FIGN, PRRG4, MIP, NAV1, ATP5PB, GPR88, PRRC2A, CGA, LPCAT1, BEX3, RPL8, JAK3, MAN2A1, COMTD1, PLA2G1B, LPP, MSI2, PARP14, MCCC2,
FGD4, TOLLIP, DEFB1, MYO5B, FAM13A, BMP6, SERPINA7, ALDH5A1, DMBT1, IL10RA, CCT3, TREX1, MYH9, BPIFA1, MMP28, FBXW2, TRPV5, PNMA1, RAB17, ZRSR2, CDX4, GRID1, LRRC28, SLC17A2, SYT4,
CDC42EP5, TPD52L2, PPA1, BCL2L15, KRIT1, SLC4A8, TRAPPC4, ILDR2, GALNS, RNF126, CEBPZ, CBX6, AGGF1, DVL2, DNAJC11, TMEM51, ACAD10, MYBPH, TESK2, MAPK8IP3, SAR1B, C4BPB, RHOJ, ITPA, FGF4,
SH3GL3, SLC10A6, MAS1, MYL4, ACTR6, TTLL3, PNKP, RPL36, PCDH1, B3GALT1, SLCO4C1, SPRR1B, RBM4, KCNMB4, ORAI3, PPP4R3A, AP3D1, DET1, EDEM3, DCBLD1, NANOS1, SPINK5, BNIP1, MAPRE3, ENPP4,
UPK3A, HLCS, BCAP29, SZRD1, ZRANB1, PWWP3B, ERBIN, MRPL4, TAB2, MTMR2, SLC9A7, CLDN23, SH3D19, SPAG4, ARHGAP10, PHTF1, METTL9, ARL8A, SLC41A3, FBXO21, LAMTOR3, ABCA8, NPVF, PPP2R2D, CYP4F8,
TRIM32, COMMD3, ATP23, MYH2, CHRM2, COX5B, IL1RAP, TRIM63, SMARCA4, PEPD, WDR1, HDAC6, OMD, KIF4A, GALNT1, RASSF4, CHD2, DTNA, H2BC4, HES5, PCLAF, ADAMTS9, SRF, NARS1, SNRK,
TSPAN7, RAD18, VPS13B, SORBS3, PGLS, MPHOSPH6, KCNA2, MCCC1, CKMT2, RGS3, DEXI, OBSL1, BAP1, CR1L, ATRNL1, PHF1, CCNDBP1, TMEM50B, CNKSR3, CHN1, RORB, GOLT1B, ZKSCAN1, BAG5, PIK3C2G,
PUS3, PRDX5, CD22, DGKZ, IDH3G, DGKG, EPHB3, SPN, RNF138, CHD4, GRPEL2, SHB, NEB, RTN4IP1, PARM1, VAMP5, EIF5B, KMT2E, BATF, CCDC68, ELMO1, SNX9, TRIM13, TRIM14, PLIN5,
INHBC, RYR1, TUBE1, SELENOS, CDX2, DMPK, BRCC3, PEX12, GINS3, HSBP1, TAF15, NDUFV3, CCNL2, STX1B, SP110, TNNC2, AK5, PDE4D, LAMB2, MRPL12, MYOD1, MMP11, NEUROD1, RCN1, PRDM1,
ABCA5, PMVK, CCDC186, BPI, MED31, IL17F, ZNF32, ZNF552, SLC22A13, DNASE1L1, OSCAR, ATP6V1E2, GLTPD2, GIMAP6, RAB9B, FOXL1, INTS13, TMBIM4, SOWAHA, CDC50B, SLC8A3, LANCL2, HOXB4, PIKFYVE, U2SURP,
TAL1, PLEKHG2, ULBP2, CD72, APOBEC3C, ZBTB7A, MGA, PLA2G12B, RWDD2A, STIM2, KIF16B, ISL2, F2RL2, SALL2, MRPL40, TAF6, UTP11, SLC37A2, DDX23, WWC3, TRIM47, EHBP1L1, VPS26A, NDUFA8, SLC5A11,
ARHGEF19, NOL7, CCDC69, DDN, ADAMTS15, HPDL, CEP63, MIR30A, THUMPD1, LRFN3, KIN, DOLK, NGRN, CASKIN2, ARFIP1, H2AC20, CDKL5, WDSUB1, SNRNP35, SEMA4F, ADPRHL1, GRAMD1C, HMBS, H3-4, GNRHR,
PTN, CPEB4, DAG1, MKNK1, RALA, YY1, LHFPL6, YAP1, ITGAE, BEX1, RALBP1, SMPD2, CSNK1G1, H1-3, GAR1, LHFPL2, FIS1, PSMD2, VIL1, UFM1, PURB, ASAH2, GALNT15, LAT2, C4BPA,
OSER1, HNRNPH3, POLK, SLC25A22, CD3E, RNF34, SPR, ERP44, SFXN3, FOLR2, TTC39C, RAB12, PPP1R9A, ROBO4, ZC3H11A, TANC1, RAB15, BBS9, RPS6KC1, ARID4B, TOX, POLD2, STRN3, FKBP3, HOXA1,
MED1, TRH, C9, MLXIPL, HPD, RABGGTB, FOXP2, TMEM158, KIF1A, CENPK, ATP1A3, UTRN, LATS2, GCKR, VAMP8, PDLIM2, DNASE1L3, NDRG4, COX6B1, ARF4, RPL15, RAB3D, CXCL13, HAND1, SPRY2,
MPDU1, DYNC1I2, SCUBE2, THNSL1, APOC4, CPA5, SLC7A9, PHF21A, RABIF, RHOT1, TFB2M, EXTL1, MIR10B, FCF1, GAL3ST1, NUFIP1, UNC93B1, NDFIP2, ARFGEF3, DMTN, MIR93, SLC24A4, ARHGEF9, EPN3, BCAS2,
NDFIP1, MCRS1, DEF8, FXYD7, DGKH, TMC7, ZFAND3, COQ9, TCFL5, SGTA, PFDN4, GCC2, SH3RF2, RTN2, SCOC, NUP50, NAPSA, AMN1, DNAJC6, POMP, POLR2G, CSTF2T, STRN4, TBC1D7, GATA5,
ASPNAT, OTUD5, ADPRS, PRPSAP2, ART4, DLGAP4, UBA2, GNS, NRIP3, SSR2, HNRNPC, PSMD3, PDCL3, ME2, FNIP1, SYTL2, ASCL2, RAMP3, S100A3, NAGK, CRLS1, OSBPL3, USF2, CD164, GOSR1,
ZSWIM6, AMHR2, DEPDC1, LRR1, ADI1, PHTF2, ASB15, DRC5, SLC36A4, SMIM29, COLEC10, TSTD2, BIRC7, HSPA7, DDA1, RHBDL1, SLC35C1, ITSN1, EEF1D, FUZ, FAN1, FOXP3, MIR27A, ZFYVE27, LEMD2,
NPRL2, OLFM3, BMP8B, DDX41, SDR9C7, NIPSNAP3B, CILP2, GSPT1, SCYL2, TLR1, ZYX, ATP6V1G2, HJURP, TUBGCP2, HPS4, SULT1D1P, SPART, WDR12, PPA2, KIFC3, KLK8, DYNLL2, BCO1, AGXT2, PTGIR,
PXMP4, PLBD1, MAN1A1, STT3A, MECOM, WNT2B, SNN, RUFY3, INPP5D, ANXA8, APLP1, RDH10, GAD2, KIF2A, DDOST, EEF1E1, CCDC85B, SNX5, SYCP3, QKI, CCN5, NKX2-5, TLE3, RAB11B, IRF4,
ARF3, HCN4, OXR1, CD28, DLX2, RASL11B, HSD17B1, PRKD1, ACBD3, JMJD6, FTCD, RET, CRYL1, LMAN1, SUMO1, NSF, GOLGA8A, IFT81, CSDC2, MIR29C, MFSD11, PRPF6, PUM2, LOXL4, S100A2,
SYNGR3, RPL23A, EFNA2, LUC7L2, RPTOR, AKAP17A, DPF1, RPL36A, VPS4B, SEMA3F, YTHDF3, ARHGAP19, DLK2, CDKL2, MAGT1, EPB41L5, SSBP4, DYNLT1, SAMD8, FBH1, ZDHHC23, NIT2, CREG2, DCAF5, GRTP1,
DENND4A, RFX4, METTL27, SMYD5, GNPAT, EIF3F, CBR4, CTDSP1, NRG2, SEC16B, SETD7, SPAG1, OIT3, SURF6, CDK18, SGTB, CPSF2, PARP16, ETNK2, SFMBT2, SAV1, UBE2Z, SLC39A9, LYVE1, SMAP1,
ANKRD29, PIGK, PIGM, MIR222, ARFGAP3, LCMT1, CRLF3, TMCO1, MYOC, LRRCC1, PRKRIP1, TAF13, SCAMP2, CWC27, VGLL4, TFAP2C, LSR, PTBP1, PTGFR, ARHGAP11A, LY86, ORC1, RECQL4, SPATA7, PKD1,
GP1BB, SCN3B, UPP2, IGF2BP3, CCT8, PHB2, ZCCHC2, RNF14, RPS13, ARL5A, RPS27A, RPL28, SEMA4A, GAS2L3, PLPBP, ARL3, ADSS1, CLIC5, TCF21, LRIG3, RNF145, SBK1, MUM1, RNASE1, GNAL,
SLC43A1, MCC, TRAM1, FASTKD4, ASF1A, MBNL3, AMPH, CDS2, BST1, GTF2B, IGFBP6, ADAM1A, PDCD1LG2, MIR497, GUCA2A, SETD1A, SLC10A3, MINK1, DRP2, CABLES2, RTCB, PPCDC, DHRS13, DDHD2, CHMP1A,
BUD13, GCOM1, ASTN1, POLDIP3, USP22, SMG5, TTC38, PARD3B, STAP1, EVPL, CDK17, HCST, FBXO4, FSD1, PNMA2, TMEM243, GAN, TANGO2, LYRM2, KLF16, NIPA1, POLR2I, ZNF25, ZNF22, LEPROTL1,
RECQL5, MINDY1, TRMT11, ZG16, ACAP1, CHST8, CHMP4B, KLHL14, SLC25A34, GPC2, F13B, CHCHD2, RSF1, MIR15A, INF2, SH3GLB2, ZC3H6, PTRH2, ISY1, HOOK3, MCTS1, KLHL9, TM7SF3, SHOX2, RRP7A,
TM2D1, LRRC47, APPL1, DTWD1, AGRP, PAFAH1B2, CCDC28B, KCNJ10, IGDCC4, AGPAT1, UBR1, VPS37B, GPR176, NELFA, XPO7, DEF6, EMC9, MRM2, CDK10, GPAA1, COQ2, CPSF1, PKN1, TNS4, PMF1,
SYCE2, FLII, SIRT4, CACNA1I, SS18, ZFYVE1, TRIP4, USP24, ATP6V1F, RELL1, SOX8, SRSF4, RBBP5, HYI, PEX7, IFT27, RNASEH1, TNFRSF18, PPP4C, KCNG1, RPL11, RANBP9, HDGFL3, RNF26, GOLPH3,
TMEM117, POMGNT1, HTR1B, SKIL, NID2, CST6, HACL1, HEPH, AZGP1, RPS15, CCR3, RPL12, IFT88, ADCY2, SLC25A36, SSRP1, DAAM1, THOP1, CASP8AP2, EWSR1, TRERF1, HDLBP, BLVRA, NIPSNAP1, SLC34A1,
DIDO1, NXF1, GHRH, CD37, PABPN1, LDHC, SLC39A7, ASPG, MYCBP, SNRPA, PPP2R5E, IRF5, CCNT2, IDS, WIPF1, PPP1CC, PACSIN2, SEM1, TP63, NSD2, SCPEP1, SVIL, KNSTRN, TACSTD2, FANCA,
ATP5IF1, CACTIN, VWA5A, EEF2KMT, TRIM34, KRT33A, CDHR2, LRRC4B, TRAM1L1, FAM114A2, RGL3, NAA60, ZBTB25, GJC2, BEX2, EPB41L2, TNNT1, KCNA7, PBLD, DOCK9, SLCO1A2, RNF128, TRIM59, AQP5, PKD2,
ARMCX3, NBR1, KIF14, ST8SIA2, ATP2A3, GNAZ, TMEM129, CPB2, SGO2, SLC16A2, TUBB4A, FLG, PANX1, MFSD2A, PTPRN2, MKLN1, NDUFV1, SRPK1, ZMYM2, SATB2, TMEM165, PDSS2, INPP4A, CD247, LSM5,
NADK2, SLC38A6, CTSF, CRHBP, IGSF3, RFLNB, GLOD4, CNPY2, AP2A2, OCRL, ARHGAP20, RABGAP1, UBE2D1, DHPS, TMEM53, MED30, BCAS1, FER, RANBP10, MAP4K2, SLFN5, ORMDL2, CYRIA, YIF1A, PARP12,
RAB25, LCOR, RSPO3, SH3BGRL2, NCBP1, MICALL1, MOCS2, CTRL, ARHGEF5, CDH4, CDH6, RBM19, CPPED1, PIGC, SNRPG, LCMT2, PEX1, RRAGA, FIG4, NPNT, HAPLN2, GSE1, OBP2A, MSH5, PACSIN3,
TXNRD3, TMEM42, ZMYM6, NDUFB10, GABRB1, UGT2B15, PRF1, HCAR2, KCNE1, CARTPT, PRKCH, SLFN12L, ATP6V1B1, LRIF1, ANKS1B, SPATA17, MT-ND5, MRPS9, SLC37A1, TEFM, DROSHA, DIAPH1, CYS1, TMED6, FRAT2,
FOXJ2, VPS52, NAA25, HELB, EXTL2, MGRN1, CABP1, TTYH1, PCYT1B, PAQR6, INPP5J, PRSS23, IQCB1, SLC10A4, EIF1AD, AURKAIP1, KCNIP2, KAT8, PLAG1, SSPOP, ARHGAP35, PPP1R11, TNKS, EXO5, WDR82,
FAM167A, YTHDC2, RRN3, AKAP6, ZZZ3, ASPHD1, TARS3, CCDC124, DPY19L3, TBC1D9, TAF1A, SCAMP4, HS1BP3, SPIC, TMOD3, ANKS4B, FBXO34, EEF1AKMT2, AASDHPPT, GJC1, SLC17A1, TIAL1, EOMES, ZFHX4, CNBP,
SRSF11, CBX4, FAM20C, ETNPPL, HLTF, DDX1, RCC1, SESN3, RAB23, STK4, EML4, RPLP1, RNF43, WNT3A, CD200, SNRPB, FOXD1, TLE1, CSDE1, CDK9, KDM4B, SATB1, RIPK4, CMA1, BMPR1A,
ALDH3B1, FDX1, NF1, MVK, GPSM2, ANTXRL
